Organism: Gallus gallus
Source: Gene Ontology annotations
Aspect: molecular function
Evidence codes: IBA biological aspect of ancestor; IEA electronic annotation

Genes annotated directly (1):
- NAPRT: enables, IEA; IBA

GO term: nicotinate phosphoribosyltransferase activity
Catalysis of the reaction: nicotinate + 5-phospho-alpha-D-ribose 1-diphosphate + ATP + H2O = nicotinate beta-D-ribonucleotide + ADP + phosphate + diphosphate.
Identifier: GO:0004516
Parent terms: is a ligase activity, forming carbon-nitrogen bonds
